Organism: Homo sapiens
Source: Enrichr library HuBMAP ASCTplusB augmented 2022
Set type: marker genes of a cell type
Resource: https://hubmapconsortium.github.io/ccf-asct-reporter/

Genes (103):
- ARHGAP44 (Rho GTPase activating protein 44)
- RANBP3L (RAN binding protein 3 like)
- CACNB2 (calcium voltage-gated channel auxiliary subunit beta 2)
- KCNN2 (potassium calcium-activated channel subfamily N member 2)
- SLC60A1 (solute carrier family 60 member 1)
- AQP4 (aquaporin 4)
- AK5 (adenylate kinase 5)
- NALCN (sodium leak channel, non-selective)
- NPFFR2 (neuropeptide FF receptor 2)
- DTNA (dystrobrevin alpha)
- KIAA0319 (KIAA0319)
- DOCK3 (dedicator of cytokinesis 3)
- HS6ST3 (heparan sulfate 6-O-sulfotransferase 3)
- NCAM2 (neural cell adhesion molecule 2)
- HPR (haptoglobin-related protein)
- ELMOD1 (ELMO domain containing 1)
- CREG2 (cellular repressor of E1A stimulated genes 2)
- TMEM229A (transmembrane protein 229A)
- GABRG1 (gamma-aminobutyric acid type A receptor subunit gamma1)
- ADAMTS8 (ADAM metallopeptidase with thrombospondin type 1 motif 8)
- REPS2 (RALBP1 associated Eps domain containing 2)
- SLC22A15 (solute carrier family 22 member 15)
- SOWAHA (sosondowah ankyrin repeat domain family member A)
- RASGRF1 (Ras protein specific guanine nucleotide releasing factor 1)
- ENTPD3 (ectonucleoside triphosphate diphosphohydrolase 3)
- ETNPPL (ethanolamine-phosphate phospho-lyase)
- MTURN (maturin, neural progenitor differentiation regulator homolog)
- SLC25A18 (solute carrier family 25 member 18)
- MCF2 (MCF.2 cell line derived transforming sequence)
- ACSL6 (acyl-CoA synthetase long chain family member 6)
- SERPINI1 (serpin family I member 1)
- SCN8A (sodium voltage-gated channel alpha subunit 8)
- SORBS1 (sorbin and SH3 domain containing 1)
- PDE8B (phosphodiesterase 8B)
- TPPP (tubulin polymerization promoting protein)
- FAM13C (family with sequence similarity 13 member C)
- PAIP2B (poly(A) binding protein interacting protein 2B)
- OR8T1P (olfactory receptor family 8 subfamily T member 1 pseudogene)
- ATP13A4 (ATPase 13A4)
- BTBD8 (BTB domain containing 8)
- KLHL32 (kelch like family member 32)
- LGI1 (leucine rich glioma inactivated 1)
- LRP1B (LDL receptor related protein 1B)
- DYNC1I1 (dynein cytoplasmic 1 intermediate chain 1)
- TMOD2 (tropomodulin 2)
- ENDOU (endonuclease, poly(U) specific)
- ASIC2 (acid sensing ion channel subunit 2)
- CNTNAP4 (contactin associated protein family member 4)
- ABLIM2 (actin binding LIM protein family member 2)
- PHF24 (PHD finger protein 24)
- FRMPD2 (FERM and PDZ domain containing 2)
- CCDC85A (coiled-coil domain containing 85A)
- SPX (spexin hormone)
- HTR1E (5-hydroxytryptamine receptor 1E)
- ACSBG1 (acyl-CoA synthetase bubblegum family member 1)
- DBX2 (developing brain homeobox 2)
- AIFM3 (AIF family member 3)
- VAV3 (vav guanine nucleotide exchange factor 3)
- CACNA2D3 (calcium voltage-gated channel auxiliary subunit alpha2delta 3)
- SPOCK3 (SPARC (osteonectin), cwcv and kazal like domains proteoglycan 3)
- GJB6 (gap junction protein beta 6)
- OTUD7A (OTU deubiquitinase 7A)
- SYT9 (synaptotagmin 9)
- GUCY1A2 (guanylate cyclase 1 soluble subunit alpha 2)
- CTNNA2 (catenin alpha 2)
- CDH20 (cadherin 20)
- DLG2 (discs large MAGUK scaffold protein 2)
- CAMK2A (calcium/calmodulin dependent protein kinase II alpha)
- NEBL (nebulette)
- SLCO1C1 (solute carrier organic anion transporter family member 1C1)
- STOX1 (storkhead box 1)
- DCHS2 (dachsous cadherin-related 2)
- KCNMB4 (potassium calcium-activated channel subfamily M regulatory beta subunit 4)
- SAMD12 (sterile alpha motif domain containing 12)
- RYR3 (ryanodine receptor 3)
- PPP4R4 (protein phosphatase 4 regulatory subunit 4)
- HPSE2 (heparanase 2 (inactive))
- SLC6A13 (solute carrier family 6 member 13)
- KNDC1 (kinase non-catalytic C-lobe domain containing 1)
- GPC5 (glypican 5)
- KCNAB1 (potassium voltage-gated channel subfamily A regulatory beta subunit 1)
- CPEB3 (cytoplasmic polyadenylation element binding protein 3)
- PPP2R2B (protein phosphatase 2 regulatory subunit Bbeta)
- THRB (thyroid hormone receptor beta)
- NTSR2 (neurotensin receptor 2)
- PDZD2 (PDZ domain containing 2)
- WIF1 (Wnt inhibitory factor 1)
- TNR (tenascin R)
- DNAJC6 (DnaJ heat shock protein family (Hsp40) member C6)
- SLC1A2 (solute carrier family 1 member 2)
- HSPA12A (heat shock protein family A (Hsp70) member 12A)
- CNTN5 (contactin 5)
- FAM171B (family with sequence similarity 171 member B)
- SYT16 (synaptotagmin 16)
- GPR37 (G protein-coupled receptor 37)
- PEX5L (peroxisomal biogenesis factor 5 like)
- NAPB (NSF attachment protein beta)
- MRO (maestro)
- MYBPC1 (myosin binding protein C1)
- PCP4L1 (Purkinje cell protein 4 like 1)
- AKAP6 (A-kinase anchoring protein 6)
- RAPGEF4 (Rap guanine nucleotide exchange factor 4)
- SLC39A12 (solute carrier family 39 member 12)

Set: Inh L5-6 PVALB KCNIP2 - Brain
